microRNA set: Nnt
Species: Mus musculus
Database: miEAA, miRTarBase mature

microRNAs (2):
mmu-miR-335-3p, mmu-miR-466l-3p
